ARGFX (arginine-fifty homeobox)
Homo sapiens, ChEA3, GTEx co-expression library

Content: the 300 genes whose expression follows the factor's most closely across GTEx samples

Co-expressed genes (300):
SRL, CPT1B, MYOM1, SMYD1, STYXL2, ACO2, HRC, LDB3, TCAP, MAPDA, LMOD2, SMPX, SLC25A4, CKMT2, MYOM3, ACTN2, SYNPO2L, OGDH, NDUFA8, ADPRHL1, MYOM2, TNNC1, FBXO40, DCUN1D2, COQ10A,
LSMEM2, COX5A, NDUFS1, UQCRC1, GOT2, VDAC3, TMEM182, PDHX, NDUFB3, PLPP7, NDUFC1, UQCR10, SDHA, IMMT, HSPB3, NNT, UQCRFS1, MYOZ2, ASB11, NDUFA12, NDUFB9, GOT1, C19orf47, SGCG, NDUFS7,
UNC45B, CEP85, NDUFB6, PRADC1, HADHB, FITM1, ATP2A2, KLHL31, MRPS9, NDUFV3, NDUFAB1, FABP3, MLYCD, PPP2R3B, MFN2, NDUFB5, NDUFB10, ENAM, FSD2, MYH7B, PRKN, PRKACA, PDHA1, MB, COX7A1,
TMEM143, USP28, ATP5PF, ANO5, MYH7, COX10, NDUFA6, ASB15, FXR2, CSRP3, LINC02502, PPP1R3A, UQCC2, SLC25A12, SMYD2, AK1, COX6A2, LRRC39, COPS5, ASB10, TRIM54, MYL2, ART3, FHOD3, MRPS7,
NDUFS6, PDE4DIP, SMCO1, NDUFA9, MYL3, CISD1, RTN4IP1, COX7B, COQ9, EEF1A2, ALPK2, PFKM, SLC25A11, NDUFV1, CYCS, NDUFA1, UQCRC2, KBTBD12, HSPB7, KLHL7, ATP5PO, PRKAA2, ITGB1BP2, SDHB, PDHB,
SLC41A1, TIMM21, ATP5F1A, MYLK3, COQ3, CLIC5, CCDC141, MDH1, PTGES3L, RPL3L, FMC1, ALKBH5, DLAT, ZNF106, GHITM, APOBEC2, CHCHD10, USP2, NDUFA13, NDUFB4, NIPSNAP2, MTIF3, MYPN, CYC1, RBM24,
HHATL, NRAP, SPAG7, FH, ANKRD9, KGD4, S100A1, ATP5MC1, CASQ2, MLH1, LINC01128, NPY6RP, ATP5PB, NDUFAF5, PPP1R1C, ATPAF1, DGLUCY, MYO18B, SUCLA2, COXFA4, APOO, COX5B, MICOS13, ATP5MF, NDUFAF1,
MRPL15, IDI2-AS1, RILPL1, NDUFV2, CHCHD3, TECRL, PTGR2, ECSIT, DPF3, COX6C, SIRT5, NDUFS3, TIMMDC1, PROB1, ACADM, NDUFS2, TMEM126A, UQCRHL, SCN5A, PEBP4, MDH2, BZW2, POPDC2, TXLNB, CS,
NDUFA3, MED9, CAVIN4, IDH3A, NDUFB1, TIMM50, ATP5F1B, COPS4, FILIP1, LMOD3, FKBP3, MAPKAPK3, DLD, UQCC1, GFM2, DDO, HAX1, GYS1, XTBD1, ETFDH, DCAF6, NDUFA7, LYRM7, C10orf71, COX6B1,
LINC02517, HSDL2, MTX2, EIF1B, LINC01505, PERM1, GTF3C6, IDH2, BTBD1, FITM2, PDLIM5, FUNDC2, UQCRH, VDAC1, DMAC1, GATB, LRRC14B, MRPS33, KBTBD13, LRRC2, ASB18, HSF2, NDUFB2, UQCRB, ATP5MC3,
CAV3, SEMA6C, ATP5PD, DOK7, PTGES2, LAPTM4B, HCCS, CDH2, CFAP61, DTWD2, GPD1L, ATP5MJ, TIMM8B, UQCRQ, MRPL35, ATP5F1C, PKIA, MRPS23, SNRPC, ECH1, LRRC20, MTFR1L, PTCD3, AIFM1, VWA8,
UQCR11, PKP2, NDUFA2, RNFT1-DT, MRPL2, MYBPC3, OBSCN, MTLN, RYR2, YAF2, TMEM178B, PINK1, MRPL47, ZC3HC1, DGCR6, MCRS1, GRIP2, ATP5MK, CMYA5, NDUFS8, GMPR, TNNI3K, NTMT2, NT5C1A, TNNT2
